# MIER1

Organism: Homo sapiens
Source: miEAA, miRTarBase mature

microRNAs (23):
hsa-miR-4652-3p, hsa-miR-4251, hsa-miR-4324, hsa-miR-19b-3p, hsa-miR-4511, hsa-miR-190a-3p, hsa-miR-450b-5p, hsa-miR-4743-3p, hsa-miR-4696, hsa-miR-4530, hsa-miR-20b-3p, hsa-miR-922, hsa-miR-5197-3p, hsa-miR-19a-3p, hsa-miR-3137, hsa-miR-1-3p, hsa-miR-298, hsa-miR-5586-5p, hsa-miR-338-3p, hsa-miR-3686, hsa-miR-30e-5p, hsa-miR-410-3p, hsa-miR-580-3p
